# Ketoconazole

Organism: Homo sapiens
Source: Enrichr library IDG Drug Targets 2022
Set type: protein targets of a drug or compound
Resource: https://drugcentral.org/

Genes (40):
- ABCB1 (ATP binding cassette subfamily B member 1)
- ABCB11 (ATP binding cassette subfamily B member 11)
- ADRA1A (adrenoceptor alpha 1A)
- ADRA1B (adrenoceptor alpha 1B)
- ADRA1D (adrenoceptor alpha 1D)
- ADRA2A (adrenoceptor alpha 2A)
- ADRA2B (adrenoceptor alpha 2B)
- ALOX15 (arachidonate 15-lipoxygenase)
- AOX1 (aldehyde oxidase 1)
- CHRM2 (cholinergic receptor muscarinic 2)
- CYP11A1 (cytochrome P450 family 11 subfamily A member 1)
- CYP11B1 (cytochrome P450 family 11 subfamily B member 1)
- CYP11B2 (cytochrome P450 family 11 subfamily B member 2)
- CYP17A1 (cytochrome P450 family 17 subfamily A member 1)
- CYP19A1 (cytochrome P450 family 19 subfamily A member 1)
- CYP21A2 (cytochrome P450 family 21 subfamily A member 2)
- CYP24A1 (cytochrome P450 family 24 subfamily A member 1)
- CYP27B1 (cytochrome P450 family 27 subfamily B member 1)
- CYP2C19 (cytochrome P450 family 2 subfamily C member 19)
- CYP2C9 (cytochrome P450 family 2 subfamily C member 9)
- CYP3A4 (cytochrome P450 family 3 subfamily A member 4)
- CYP3A5 (cytochrome P450 family 3 subfamily A member 5)
- CYP51A1 (cytochrome P450 family 51 subfamily A member 1)
- CYP7A1 (cytochrome P450 family 7 subfamily A member 1)
- GNRHR (gonadotropin releasing hormone receptor)
- HRH2 (histamine receptor H2)
- HTR1B (5-hydroxytryptamine receptor 1B)
- IDO1 (indoleamine 2,3-dioxygenase 1)
- KCNA10 (potassium voltage-gated channel subfamily A member 10)
- KCNH2 (potassium voltage-gated channel subfamily H member 2)
- NR1I2 (nuclear receptor subfamily 1 group I member 2)
- OPRD1 (opioid receptor delta 1)
- PGRMC1 (progesterone receptor membrane component 1)
- SLC22A1 (solute carrier family 22 member 1)
- SLC28A1 (solute carrier family 28 member 1)
- SLC6A2 (solute carrier family 6 member 2)
- SLC6A3 (solute carrier family 6 member 3)
- SLC6A4 (solute carrier family 6 member 4)
- TACR2 (tachykinin receptor 2)
- TBXAS1 (thromboxane A synthase 1)
